# congenital myopathy 26

Organism: Rattus norvegicus
Source: Alliance of Genome Resources disease annotations
Evidence codes: IEA electronic annotation

A congenital myopathy characterized by limb muscle weakness and mild motor delay apparent from infancy that has material basis in heterozygous mutation in the TUBA4A gene on chromosome 2q35.

Associated genes (1):
- Tuba4a (tubulin, alpha 4A): implicated via orthology, IEA based on TUBA4A (Hsa)

Identifier: DOID:0061257
Synonyms: CMYO26
Parent terms: is a autosomal dominant disease; is a congenital myopathy
